response to dehydroepiandrosterone
Sus scrofa, Gene Ontology annotations

Any process that results in a change in state or activity of a cell or an organism (in terms of movement, secretion, enzyme production, gene expression, etc.) as a result of a dehydroepiandrosterone stimulus.

Identifier: GO:1903494
Parent terms: is a response to lipid; is a response to alcohol; is a response to ketone
Aspect: biological process
Evidence codes: IBA biological aspect of ancestor

Genes annotated directly (1):
- CSN1S1 (casein alpha s1): involved in, IBA
